# pancreas development

Organism: Homo sapiens
Source: Harmonizome dataset GO Biological Process Annotations
Set type: biological process
Association: gene-biological process associations from curated gene annotations
Measurement: association by literature curation

The process whose specific outcome is the progression of the pancreas over time, from its formation to the mature structure. The pancreas is an endoderm derived structure that produces precursors of digestive enzymes and blood glucose regulating enzymes. (Gene Ontology, GO_0031016)

Genes (22):
NKX6-1, ACVR2B, PROX1, IHH, SMAD2, ILDR2, FGF10, FOXF1, ISL1, HHEX, PTF1A, NKX3-2, GDF11, ALDH1A2, INVS, TCF7L2, MEIS2, SHH, MSLN, PAX2, IFT88, CTNNB1

Link: http://amigo.geneontology.org/amigo/term/GO:0031016
